GOBP_CELLULAR_RESPIRATION
Homo sapiens, MSigDB 2026.2.Hs, GO biological process

cellular respiration

Exact source: GO:0045333

Members (300):
ABCD1, ACO2, ACTN3, ADPGK, ADSL, AIFM2, AK4, ALDOA, ALDOB, ALDOC, ANTKMT, APP, ARL2, ARNT, ATP5F1A, ATP5F1B, ATP5F1C, ATP5F1D, ATP5F1E, ATP5F1EP2, ATP5IF1, ATP5ME, ATP5MF, ATP5MG, ATP5MGL,
ATP5PB, ATP5PD, ATP5PF, ATP5PO, ATP7A, ATPSCKMT, BCKDK, BLOC1S1, BPGM, C2orf69, CBFA2T3, CCNB1, CDK1, CHCHD2, CHCHD5, COQ10A, COQ10B, COX4I1, COX4I2, COX5A, COX5B, COX6A1, COX6A2, COX6B1, COX6B2,
COX6C, COX7A1, COX7A2, COX7A2L, COX7A2P2, COX7B, COX7B2, COX7C, COX8A, COX8C, COXFA4, COXFA4L2, CS, CSKMT, CYC1, CYCS, DGUOK, DLAT, DLD, DLST, DNAJC30, EIF6, ENO1, ENO2, ENO3,
ENO4, EP300, ETFA, ETFB, ETFDH, ETFRF1, FBP1, FH, FLCN, FOXK1, FOXK2, GAPDH, GAPDHS, GCK, GCKR, GHITM, GIT1, GPI, HCCS, HDAC4, HIF1A, HK1, HK2, HK3, HKDC1,
IDE, IDH1, IDH2, IDH3A, IDH3B, IDH3G, IFNAR1, IFNG, IFNLR1, IGF1, IL10RB, IL4, INS, INSR, ISCU, JMJD8, KGD4, L2HGDH, LDHA, LYRM7, MACROH2A1, MDH1, MDH1B, MDH2, MFN2,
MIMS2, MIR210, MLDHR, MLST8, MLXIPL, MT-ATP6, MT-ATP8, MT-CO1, MT-CO2, MT-CO3, MT-CYB, MT-ND1, MT-ND2, MT-ND3, MT-ND4, MT-ND4L, MT-ND5, MT-ND6, MTCO2P12, MTFR1, MTFR1L, MTFR2, MTLN, MTOR, NCOR1,
NDUFA1, NDUFA10, NDUFA11, NDUFA12, NDUFA13, NDUFA2, NDUFA3, NDUFA5, NDUFA6, NDUFA7, NDUFA8, NDUFA9, NDUFAB1, NDUFAF1, NDUFB1, NDUFB10, NDUFB11, NDUFB2, NDUFB3, NDUFB4, NDUFB5, NDUFB6, NDUFB7, NDUFB8, NDUFB9,
NDUFC1, NDUFC2, NDUFC2-KCTD14, NDUFS1, NDUFS2, NDUFS3, NDUFS4, NDUFS5, NDUFS6, NDUFS7, NDUFS8, NDUFV1, NDUFV2, NDUFV3, NIT2, NNT, NOP53, NOS2, NR4A3, NUPR1, OAS1, OGDH, OGDHL, OGT, OPN3,
OXA1L, P2RX7, PARK7, PDHA1, PDHA2, PDHB, PDHX, PDK1, PDK2, PDK3, PDK4, PDP1, PDPR, PFKFB1, PFKFB2, PFKFB3, PFKFB4, PFKL, PFKM, PFKP, PGAM1, PGAM2, PGAM4, PGK1, PGK2,
PGM1, PINK1, PKLR, PKM, PLEC, PNPT1, PPARA, PPARGC1A, PPIF, PPP2CA, PRDM16, PRELID1, PRKAA1, PRKAA2, PRKACA, PRKAG1, PRKAG2, PRKAG3, PRXL2C, PSEN1, RHOA, RPTOR, SDHA, SDHAF2, SDHAF4,
SDHB, SDHC, SDHD, SHMT2, SIRT3, SIRT4, SIRT6, SLC25A13, SLC25A14, SLC25A33, SLC25A51, SLC2A6, SLC4A4, SNCA, SRC, STARD7, STING1, STOML2, SUCLA2, SUCLG1, SUCLG2, SURF1, SURMIR, TEFM, TIGAR,
TNF, TPI1, TPK1, TRAP1, TRIM63, TRPV4, UCHL1, UCN, UCP2, UQCC2, UQCC3, UQCR10, UQCR11, UQCRB, UQCRC1, UQCRC2, UQCRFS1, UQCRFS1P1, UQCRH, UQCRHL, UQCRQ, VCP, VPS54, ZBTB20, ZBTB7A
